# absent popliteal lymph nodes

Organism: Mus musculus (genes given as human orthologs)
Source: Harmonizome dataset MPO Gene-Phenotype Associations
Set type: phenotype
Association: gene-phenotype associations from phenotyping studies of knockout mice
Measurement: association by various assays depending on phenotype

absence of the lymph nodes which drain the legs (Mammalian Phenotype Ontology, MP_0009634)

Genes (7):
LTA, CTNNB1, TNF, LTB, TOX, IL7, MAP3K14

Link: http://www.informatics.jax.org/searches/Phat.cgi?id=MP:0009634
